Organism: Homo sapiens
Source: miEAA, NPInter mature

microRNAs (105):
hsa-miR-106a-3p, hsa-miR-106b-3p, hsa-miR-1208, hsa-miR-1224-3p, hsa-miR-124-3p, hsa-miR-1282, hsa-miR-1305, hsa-miR-130a-3p, hsa-miR-138-2-3p, hsa-miR-140-3p, hsa-miR-155-3p, hsa-miR-16-1-3p, hsa-miR-185-3p, hsa-miR-186-3p, hsa-miR-188-3p, hsa-miR-194-5p, hsa-miR-199b-5p, hsa-miR-204-3p, hsa-miR-205-3p, hsa-miR-2053, hsa-miR-208a-3p, hsa-miR-208b-3p, hsa-miR-20b-3p, hsa-miR-21-3p, hsa-miR-219a-5p,
hsa-miR-224-5p, hsa-miR-28-3p, hsa-miR-297, hsa-miR-298, hsa-miR-29a-3p, hsa-miR-29b-2-5p, hsa-miR-29c-3p, hsa-miR-300, hsa-miR-301a-3p, hsa-miR-301b-3p, hsa-miR-3064-3p, hsa-miR-3120-3p, hsa-miR-3125, hsa-miR-3130-3p, hsa-miR-3163, hsa-miR-3167, hsa-miR-3168, hsa-miR-32-3p, hsa-miR-320b, hsa-miR-320c, hsa-miR-320d, hsa-miR-329-3p, hsa-miR-330-3p, hsa-miR-346, hsa-miR-361-3p,
hsa-miR-365a-3p, hsa-miR-365b-3p, hsa-miR-373-3p, hsa-miR-379-3p, hsa-miR-380-3p, hsa-miR-381-3p, hsa-miR-411-3p, hsa-miR-421, hsa-miR-4282, hsa-miR-4305, hsa-miR-4306, hsa-miR-4429, hsa-miR-450a-1-3p, hsa-miR-454-3p, hsa-miR-4644, hsa-miR-4782-5p, hsa-miR-493-5p, hsa-miR-495-3p, hsa-miR-506-3p, hsa-miR-513a-3p, hsa-miR-542-3p, hsa-miR-545-3p, hsa-miR-548a-5p, hsa-miR-548b-3p, hsa-miR-548c-3p,
hsa-miR-548d-3p, hsa-miR-548h-5p, hsa-miR-548i, hsa-miR-548j-5p, hsa-miR-548l, hsa-miR-548n, hsa-miR-548p, hsa-miR-548t-5p, hsa-miR-548w, hsa-miR-551a, hsa-miR-551b-3p, hsa-miR-551b-5p, hsa-miR-559, hsa-miR-567, hsa-miR-5688, hsa-miR-569, hsa-miR-590-3p, hsa-miR-593-3p, hsa-miR-607, hsa-miR-616-3p, hsa-miR-617, hsa-miR-618, hsa-miR-6835-3p, hsa-miR-7-2-3p, hsa-miR-708-3p,
hsa-miR-767-3p, hsa-miR-874-3p, hsa-miR-876-3p, hsa-miR-877-3p, hsa-miR-9-3p

microRNA set: C7orf55-LUC7L2
